Fungal Lung Diseases
Homo sapiens, Rat Genome Database disease ontology annotations

Pulmonary diseases caused by fungal infections, usually through hematogenous spread.

Identifier: DOID:9005724
Synonyms: Fungal Lung Disease; fungal lung infectious disease; Pulmonary Fungal Disease; Pulmonary Fungal Diseases; Pulmonary Fungal Infection; Pulmonary Fungal Infections
Parent terms: is a fungal infectious disease; is a lung disease; is a Respiratory Tract Infections
Child terms with annotated genes: pneumocystosis (15); blastomycosis (1); aspergillosis (45)
Evidence codes: IDA direct assay; ISO sequence orthology

Genes annotated directly (9):
- C5 (complement C5): ISO PMID:2612053
- CCL7 (C-C motif chemokine ligand 7): ISO PMID:20045013
- GATA2 (GATA binding protein 2): ISO PMID:16774119
- IL13 (interleukin 13): ISO PMID:16544260; ISO PMID:19752036
- IL33 (interleukin 33): ISO PMID:25746970
- NOS2 (nitric oxide synthase 2): ISO PMID:10639453
- SFTPA1 (surfactant protein A1): susceptibility, ISO PMID:20413160
- SFTPD (surfactant protein D): IDA PMID:20413160 | susceptibility, ISO PMID:20413160
- TNF (tumor necrosis factor): ISO PMID:16544260

Further genes annotated to more specific terms (53):
CCL17, CFTR, CCL19, TNFRSF1A, VEGFA, ITIH4, MUC1, CYP2C19, HLA-DQB1, MBL1P, CSF2, DENND1B, TLR9, IL1B, CHIA, CLEC7A, CCR7, CCR2, TLR4, PTX3, CLEC1A, MBL2, HLA-DRB1, CYBB, C3,
CHIT1, CXCR3, IL1A, IL23A, AGER, ICAM1, FGF2, S100B, CD209, CCR6, ELANE, SFTPC, TLR6, IL15, TLR1, CCL20, IL17A, PLAT, PTGDR2, GC, SFTPB, CCL2, CD40, CCR1, AZIN1,
TLR2, IGHE, CRP
